# ZNF383 (zinc finger protein 383)

Organism: Homo sapiens
Source: ChEA3 tissue library, muscle
Content: genes co-expressed with the factor in samples of this tissue

Co-expressed genes (300):
ZNF891 C2orf92 ZNF506 MTO1 ABCC9 CATSPER2 ZNF674 ZNF774 DLEU1 RPS6KA5 ZNF527 GABPB2 ZNF546 SLC35E3 BCLAF3 ZNF429 SLC25A16 ZBTB25 SLC24A4 TCF23 HYKK PXMP4 SPN ZNF280D ZNF793
LRRC74B SSTR2 RP11-111M22.2 TAF8 ZNF19 HINFP ZNF549 ZNF713 HCAR1 CHST12 NANOG CASP10 RP11-9J18.1 TMEM192 GOLGA8R SCIMP PPP5D1P SPIB ZNF347 ZC3H12D ZNF791 BX004987.1 ACSL6 KIR3DX1 SHPRH
AKR1B15 IKZF3 MCF2L2 CYP4F8 LRRC57 CA5A SIGLEC10 TSPAN10 RP11-307A17.2 MACROD2 NCMAP ZNF440 ZNF445 MCPH1 ZNF26 ZNF70 RP11-568K15.1 TTC7B ZNF493 LY9 CATSPERG CATSPERB RP11-58E21.1 C2orf81 MAPKAPK5
CAPS2 FRRS1L FAM221A POLR1HASP LILRA2 P2RX5-TAX1BP3 ABRAXAS1 NPFFR1 DISP2 GPALPP1 C15orf40 PEX26 TMEM236 CAPS RP11-551L14.4 PLPP2 CCDC180 RP1-76C18.1 CCL22 RP11-286N22.8 SCART1 RP11-526A4.1 ZNF554 FAM47E MRPS17P1
ZNF101 SH2D3A METTL2B RP11-386I23.1 ZNF7 DMAC2L ZNF44 CTCFL RP11-226E21.4 ZNF431 TRIM73 ZNF605 RP11-124L9.2 THAP6 ZBTB8B ARL17B IL12RB1 SPP2 SLC27A5 ZNF100 ZNF169 LAIR1 ZNF283 TSLIG3C C12orf76
OR7D2 RP11-1023L17.1 ZNF483 AC024560.3 AP3B2 YIPF4 CTD-2554C21.2 ZNF385C NWD1 CCDC30 RNF125 F2RL3 SGK3 INSL6 ZNF765 SLC14A2 PIGL COL28A1 LRIG2 BCAS3 ZNF844 YWHAQP5 SLC28A2 GPR155 GTF2IP7
PLEKHD1 RP11-455G16.1 WHAMMP3 SLC26A8 UGT1A1 ATP9B KIF6 KCNB1 RP11-515E23.1 ZFP14 CTD-2026D20.3 RP5-1000K24.2 ZNF264 SLC60A2 TPH2 UPB1 LINC02898 GFI1B RP11-169L17.3 ERVW-1 SRARP SLFN12L CYB5R5 DNAAF1 RPAP2
ZNF273 HTRA4 C12orf60 RP1L1 CEACAM22P ACBD7 OLA1P3 ZNF665 XPNPEP3 MEIOC RP11-47I22.4 ZC3H6 ZNF529 RP5-1063M23.3 LILRB4 PKD1L2 FAM227A GPLD1 SACK1F NOPCHAP1 HLA-L RP11-10O17.1 FER1L5 ZNF562 RBM28
ZNF225 C4BPB ZNF345 AC156455.2 EFCAB3 MLANA DPH6 TMEM116 RASEF TPTE2P2 ZNF382 SLC25A45 INO80C AC008072.1 INPP5B EPC1 AL354822.1 HELB PDE6A CLN3 FUT1 HSD17B2 LRRTM4 MPV17L LRCH3
SLC44A3-AS1 GRM6 NFX1 SLC52A1 ANKLE1 NEDD4 NKAP SNX29P2 SPATA6L TCEANC2 RP11-586D19.1 USP49 CYP1A2 CCDC125 MORN3 PAAF1 NIBAN3 KLRK1 CYP3A5 FMO5 BCL2L14 KLF8 ZNF766 ZNF430 ADAMTSL3
BMS1P1 MYO15A ACOT11 DRC8 FAM228B C5AR2 ZNF519 METTL8 PDE12 CECR7 SCAI RDH16 NR5A2 AC110926.4 GSTO2 RP11-231P20.2 KLHL6 CFAP74 ZNF717 GLB1L3 ACSF3 FRK CSPG4P12 ZNF814 MPLKIP
TOGARAM2 MSANTD1 CCDC198 CDKL5 ANKRD20A5P NRDE2 CMSS1 SCLY CFAP92 SIGLEC8 SETMAR GPR82 FBXO48 SLC6A20 ZNF471 CTB-134H23.3 KANSL1L ZNF490 PSMG4 RP11-507M3.1 TMEM182 KIAA2012 POU5F2 CFAP221 ZNF675
